# TG(18:0/20:4(8Z,11Z,14Z,17Z)/22:1(13Z))

Organism: Homo sapiens
Source: Harmonizome dataset HMDB Metabolites of Enzymes
Set type: metabolite
Association: protein-metabolite associations by manual literature curation
Measurement: association by literature curation

Genes (34):
- APOA1 (apolipoprotein A1)
- APOA4 (apolipoprotein A4)
- APOA5 (apolipoprotein A5)
- APOB (apolipoprotein B)
- APOC3 (apolipoprotein C3)
- APOE (apolipoprotein E)
- CD36 (CD36 molecule (CD36 blood group))
- CEL (carboxyl ester lipase)
- CES1 (carboxylesterase 1)
- CETP (cholesteryl ester transfer protein)
- CPT1A (carnitine palmitoyltransferase 1A)
- CPT1B (carnitine palmitoyltransferase 1B)
- CPT2 (carnitine palmitoyltransferase 2)
- DGAT1 (diacylglycerol O-acyltransferase 1)
- DGAT2 (diacylglycerol O-acyltransferase 2)
- LIPA (lipase A, lysosomal acid type)
- LIPC (lipase C, hepatic type)
- LIPE (lipase E, hormone sensitive type)
- LIPF (lipase F, gastric type)
- LIPG (lipase G, endothelial type)
- LPL (lipoprotein lipase)
- MGLL (monoglyceride lipase)
- MOGAT1 (monoacylglycerol O-acyltransferase 1)
- MOGAT2 (monoacylglycerol O-acyltransferase 2)
- MOGAT3 (monoacylglycerol O-acyltransferase 3)
- MTTP (microsomal triglyceride transfer protein)
- P4HB (prolyl 4-hydroxylase subunit beta)
- PLB1 (phospholipase B1)
- PNLIP (pancreatic lipase)
- PNLIPRP1 (pancreatic lipase related protein 1)
- PNLIPRP2 (pancreatic lipase related protein 2 (gene/pseudogene))
- PNPLA3 (patatin like domain 3, 1-acylglycerol-3-phosphate O-acyltransferase)
- PNPLA4 (patatin like domain 4, phospholipase and triacylglycerol lipase)
- SLC27A1 (solute carrier family 27 member 1)

Link: http://www.hmdb.ca/metabolites/HMDB45353
